Organism: Homo sapiens
Source: Gene Ontology annotations
Aspect: molecular function
Evidence codes: IBA biological aspect of ancestor; IDA direct assay; IEA electronic annotation; IMP mutant phenotype; TAS traceable author statement

Genes annotated directly (4):
- IL6ST (interleukin 6 cytokine family signal transducer): enables, IDA PMID:12643274
- CNTFR: contributes to, IDA PMID:12643274; IBA | enables, IDA (part of ciliary neurotrophic factor-mediated signaling pathway; has input IL6ST; has input LIFR; directly positively regulates coreceptor activity) PMID:11294841; TAS PMID:7585948; IEA
- LIFR (LIF receptor subunit alpha): contributes to, IDA PMID:12643274
- IL6R (interleukin 6 receptor): contributes to, IMP PMID:12643274

GO term: ciliary neurotrophic factor receptor activity
Combining with ciliary neurotrophic factor (CNTF) and transmitting the signal from one side of the membrane to the other to initiate a change in cell activity.
Identifier: GO:0004897
Synonyms: CNTF receptor activity
Parent terms: is a cytokine receptor activity
Child terms with annotated genes: leukemia inhibitory factor receptor activity (2)
